Organism: Saccharomyces cerevisiae S288C
Source: Gene Ontology annotations
Aspect: molecular function
Evidence codes: IDA direct assay; IMP mutant phenotype; IPI physical interaction

Genes annotated directly (4):
- TIM44 (protein translocase subunit TIM44): enables, IMP PMID:10824101; IMP PMID:11344168; IDA (has input SSC1; has input PAM18) PMID:18003975; IDA (has input SGD:S000218020) PMID:18400944; 1 more
- ARC35 (Arc35p): enables, IMP (has input Arp2/3 protein complex) PMID:10377407
- ARC19 (Arc19p): enables, IMP (has input Arp2/3 protein complex) PMID:10377407
- NIP1 (translation initiation factor eIF3 core subunit c): enables, IPI with SUI1, TIF5 PMID:28297669

Further genes annotated to more specific terms (9):
AHK1, CDC53, CUL3, PBS2, RTT101, SHO1, SPA2, SPH1, STE5

GO term: protein complex scaffold activity
A structural molecule activity of a protein-containing complex component that serves to hold the complex together. Protein complex scaffolds are integral members of complexes.
Identifier: GO:0140378
Synonyms: protein-complex scaffolding activity; protein-containing complex scaffold activity
Parent terms: is a structural molecule activity
Child terms with annotated genes: MAP kinase scaffold activity (6); ubiquitin ligase complex scaffold activity (3)
